# No annotation - 11

Organism: Homo sapiens
Source: Harmonizome dataset CM4AI U2OS Cell Map Protein Localization Assemblies
Set type: biological term
Association: protein-biological term associations from integrated AP-MS interactions and IF imaging
Measurement: association by data aggregation

Genes (29):
CHID1 CHPF2 COL9A2 CSRP1 ECEL1 FBXO2 FUS IGSF3 LOXL2 MAN2B1 MGAT5B NAALAD2 NOTCH1 OLFM2 OLFML2A PLXNA1 POGLUT2 POGLUT3 PPM1F PVR RBM12B SLFN11 SMAD3 TENM3 TPBG
TTC13 ZBTB9 ZNF627 ZNF672
